GO term: Fc receptor signaling pathway
Species: Canis lupus familiaris
Database: Gene Ontology annotations
Description: The series of molecular signals initiated by the binding of the Fc portion of an immunoglobulin to an Fc receptor on the surface of a target cell, and ending with the regulation of a downstream cellular process, e.g. transcription. The Fc portion of an immunoglobulin is its C-terminal constant region.
Identifier: GO:0038093
Synonyms: Fc receptor signalling pathway
Parent terms: is a immune response-regulating cell surface receptor signaling pathway
Child terms with annotated genes: Fc-gamma receptor signaling pathway (10); Fc-epsilon receptor signaling pathway (5)
Aspect: biological process
Evidence codes: IEA electronic annotation; ISS sequence or structural similarity

Genes annotated directly (2):
- KIT (KIT proto-oncogene, receptor tyrosine kinase): involved in, IEA; ISS
- PIGR (polymeric immunoglobulin receptor): involved in, IEA

Further genes annotated to more specific terms (13):
- NOS2 (nitric oxide synthase 2)
- LCK (LCK proto-oncogene, Src family tyrosine kinase)
- CD247 (CD247 molecule)
- LOC478984 (low affinity immunoglobulin gamma Fc region receptor III)
- FCER2 (Fc epsilon receptor II)
- FCER1A (Fc epsilon receptor Ia)
- NR4A3 (nuclear receptor subfamily 4 group A member 3)
- FCGR2B (Fc fragment of IgG receptor IIb)
- FCER1G (Fc epsilon receptor Ig)
- MYO1G (myosin IG)
- FER (FER tyrosine kinase)
- IFNG (interferon gamma)
- FCGR1A (Fc fragment of IgG receptor Ia)
